Organism: Homo sapiens
Source: miEAA, NPInter precursor

microRNAs (2):
- hsa-mir-150
- hsa-mir-6838

microRNA set: NONHSAG030301
